Abnormal common carotid artery morphology
Homo sapiens, Human Phenotype Ontology gene annotations

An abnormality of the common carotid arteries, which provide the arterial supply to the head and neck and give rise to the internal carotid artery and the external carotid artery.

Identifier: HP:0430021
Synonyms: Abnormality of the common carotid artery
Parent terms: is a Abnormal carotid artery morphology
Child terms with annotated genes: Anomalous origin of the left common carotid artery from the brachiocephalic artery (1); Common carotid artery aneurysm (1)

Genes with this phenotype in their diseases (1):
- SON (SON DNA and RNA binding protein): ZTTK syndrome (ORPHA:500150, occasional)

Further genes annotated to more specific terms (2):
- ACTA2 (actin alpha 2, smooth muscle)
- PLXND1 (plexin D1)
